abnormal miniature inhibitory postsynaptic currents
Mus musculus (genes given as human orthologs), Harmonizome dataset MPO Gene-Phenotype Associations

defect in the size or duration of spontaneous currents detected in postsynaptic cells that occur in the absence of an inhibitory impulse (Mammalian Phenotype Ontology, MP_0009435)

Link: http://www.informatics.jax.org/searches/Phat.cgi?id=MP:0009435
Set type: phenotype
Association: gene-phenotype associations from phenotyping studies of knockout mice
Measurement: association by various assays depending on phenotype

Genes (21):
- SYNGAP1 (synaptic Ras GTPase activating protein 1)
- CACNA1B (calcium voltage-gated channel subunit alpha1 B)
- CLSTN3 (calsyntenin 3)
- CNTNAP4 (contactin associated protein family member 4)
- ATP1A3 (ATPase Na+/K+ transporting subunit alpha 3)
- STX1B (syntaxin 1B)
- GABRA2 (gamma-aminobutyric acid type A receptor subunit alpha2)
- VPS54 (VPS54 subunit of GARP complex)
- NBEA (neurobeachin)
- SLC6A5 (solute carrier family 6 member 5)
- LHX6 (LIM homeobox 6)
- TRIM3 (tripartite motif containing 3)
- GABRG2 (gamma-aminobutyric acid type A receptor subunit gamma2)
- CC2D1A (coiled-coil and C2 domain containing 1A)
- GIT1 (GIT ArfGAP 1)
- GRID2 (glutamate ionotropic receptor delta type subunit 2)
- FGF7 (fibroblast growth factor 7)
- MECP2 (methyl-CpG binding protein 2)
- KCNA2 (potassium voltage-gated channel subfamily A member 2)
- SLC6A3 (solute carrier family 6 member 3)
- EIF4EBP2 (eukaryotic translation initiation factor 4E binding protein 2)
